Organism: Gallus gallus
Source: miRDB v6.0
Method: targets predicted by MirTarget, scored from 50 to 100; a score above 80 is most likely real

Predicted targets, score 80 to 90 (55):
ABL1, ACLY, ADAM8, ANKRD12, AP3B1, ARHGEF45, ATP1B4, B3GAT1L, B3GNT9, BCL11A, BTK, CARD11, CCDC126, CCL30A, CHCHD5, CLCC1, CLIC2, CLMP, CORO1C, CREB5, DECR2, ESRP2, FBN1, IFT74, ITGA2,
LOC419250, LOC427545, MATCAP2, MBNL1, MYOZ3, NRG3, PEMT, PLXNA1, PPP3R1, RASL11B, RASSF7, RBM38, RBM43, RNF7, SLC26A9, SLF1, SMG7, SNW1, SVOPL, SYTL2L, TMEM181, TMEM33, TOR1AIP2, VCAM1, VCF1,
ZCCHC6, ZFHX4, ZFYVE1, ZNF516, ZRSR2

Predicted targets, score 90 to 100 (21):
ACP2 AGBL1 AMFR APP ARHGAP26 BMPR1A CCN2 CERS4 DHX15 GDI1 GPNMB HGF JPH1 LUZP1 MFN2 PPP1R13B RAB10 RFNG RWDD2A ST3GAL3 TWF2

Transcript models since retired from RefSeq, score 80 or more (36):
XM_015278171, XM_015292829, XM_015282378, XM_015286723, XM_015294163, XM_015278169, XM_015292833, XM_424926, XM_416565, XM_015278165, XM_015275495, XM_015287841, XM_004946111, XM_015291525, XM_015284212, XM_015278168, XM_015277516, XM_015294874, XM_015278167, XM_015278616, XM_015292639, XM_015292837, XM_015277561, XM_015278172, XM_004948647,
XM_015277515, XM_015278170, XM_015277946, XM_015292832, XM_015292831, XM_004943030, XM_015278166, XM_419698, XM_004935336, XM_015298209, XM_015297586

microRNA: gga-miR-12284-3p
